# cryptococcosis

Organism: Saccharomyces cerevisiae S288C
Source: Alliance of Genome Resources disease annotations
Evidence codes: IEA electronic annotation

An opportunistic mycosis that results in fungal infection and has material basis in Cryptococcus neoformans or Cryptococcus gattii.

Associated genes (1):
- CTS2 (putative chitinase): marker via orthology, IEA based on Chia (Rno)

Identifier: DOID:12053
Synonyms: Busse-Buschke's disease; cryptococcal infection; cryptococcoses; European cryptococcosis; torula; Toruloses
Parent terms: is a fungal infectious disease; is a opportunistic mycosis
